# MPT_INCREASED_LUNG_CARCINOMA_INCIDENCE

Organism: Mus musculus
Source: MSigDB 2026.2.Mm, tumour phenotype ontology

greater than the expected number of a malignant neoplasm of the lung, arising from epithelial cells, usually glandular or squamous, occurring in a specific population in a given time period

Members (71):
- Abraxas1 (BRCA1 A complex subunit)
- Abraxas2 (BRISC complex subunit)
- Atad5 (ATPase family, AAA domain containing 5)
- Aurka (aurora kinase A)
- Bap1 (Brca1 associated protein 1)
- Becn1 (beclin 1, autophagy related)
- Bin3 (bridging integrator 3)
- Btg3 (BTG anti-proliferation factor 3)
- Bub1b (BUB1B, mitotic checkpoint serine/threonine kinase)
- Cbx7 (chromobox 7)
- Cdkn1a (cyclin dependent kinase inhibitor 1A)
- Cdkn1b (cyclin dependent kinase inhibitor 1B)
- Cdkn2a (cyclin dependent kinase inhibitor 2A)
- Cdkn2c (cyclin dependent kinase inhibitor 2C)
- Dkc1 (dyskeratosis congenita 1, dyskerin)
- Dna2 (DNA replication helicase/nuclease 2)
- Dnai7 (dynein axonemal intermediate chain 7)
- Dok1 (docking protein 1)
- Dok2 (docking protein 2)
- Dok3 (docking protein 3)
- E2f1 (E2F transcription factor 1)
- Eaf2 (ELL associated factor 2)
- F3 (coagulation factor III, tissue factor)
- Fdxr (ferredoxin reductase)
- Fen1 (flap structure specific endonuclease 1)
- Gprc5a (G protein-coupled receptor, family C, group 5, member A)
- Gpx7 (glutathione peroxidase 7)
- Hck (Hck proto-oncogene, Src family tyrosine kinase)
- Hic1 (hypermethylated in cancer 1)
- Ifng (interferon gamma)
- Il12rb2 (interleukin 12 receptor, beta 2)
- Kras (Kras proto-oncogene, GTPase)
- Lmo7 (LIM domain only 7)
- Lpo (lactoperoxidase)
- Lzts1 (leucine zipper, putative tumor suppressor 1)
- Mad1l1 (MAD1 mitotic arrest deficient 1-like 1)
- Mad2l1 (MAD2 mitotic arrest deficient-like 1)
- Mcm4 (minichromosome maintenance complex component 4)
- Men1 (multiple endocrine neoplasia 1)
- Mlh1 (mutL homolog 1)
- Nbn (nibrin)
- Ndrg2 (N-myc downstream regulated gene 2)
- Nf1 (neurofibromin 1)
- Nf2 (neurofibromin 2)
- Nudt1 (nudix hydrolase 1)
- Ogg1 (8-oxoguanine DNA-glycosylase 1)
- Pcbp4 (poly(rC) binding protein 4)
- Plk1 (polo like kinase 1)
- Plk3 (polo like kinase 3)
- Pold1 (polymerase (DNA directed), delta 1, catalytic subunit)
- Ppp2r1a (protein phosphatase 2, regulatory subunit A, alpha)
- Prdm2 (PR domain containing 2, with ZNF domain)
- Prdx1 (peroxiredoxin 1)
- Prf1 (perforin 1 (pore forming protein))
- Ranbp2 (RAN binding protein 2)
- Rassf5 (Ras association (RalGDS/AF-6) domain family member 5)
- Rint1 (RAD50 interactor 1)
- Robo1 (roundabout guidance receptor 1)
- S100a4 (S100 calcium binding protein A4)
- Scrib (scribbled planar cell polarity)
- Smg1 (SMG1 nonsense mediated mRNA decay associated PI3K related kinase)
- Sptbn1 (spectrin beta, non-erythrocytic 1)
- Srpx (sushi-repeat-containing protein)
- Tgfbi (transforming growth factor, beta induced)
- Tnk1 (tyrosine kinase, non-receptor, 1)
- Tpx2 (TPX2, microtubule-associated)
- Trim62 (tripartite motif-containing 62)
- Trp53 (transformation related protein 53)
- Trp73 (transformation related protein 73)
- Xpa (xeroderma pigmentosum, complementation group A)
- Xpc (xeroderma pigmentosum, complementation group C)

Exact source: MP:0008714
